# Léri-Weill dyschondrosteosis

Organism: Homo sapiens
Source: Orphanet rare diseases and associated genes

A rare, genetic skeletal dysplasia marked by disproportionate short stature and the characteristic Madelung wrist deformity.

Associated genes (1):
- SHOX (SHOX homeobox): disease-causing germline mutation(s) (loss of function), PMID:20301394

Identifier: ORPHA:240
Parent terms: is a Mesomelic and rhizo-mesomelic dysplasia
